# MP:0008764 increased mast cell degranulation

Organism: Mus musculus
Source: Enrichr library MGI Mammalian Phenotype 2017
Set type: genes associated with a phenotype

Genes (10):
Ccr3, Coro1a, Dusp1, Inpp5d, Kit, Mmp24, Nf1, Pla2g4a, Lat2, Spred1
